Organism: Homo sapiens
Source: Enrichr library BioPlex 2017
Set type: proteins that physically interact with the named protein or belong to its complex
Resource: http://bioplex.hms.harvard.edu/

Genes (32):
- ANKHD1 (ankyrin repeat and KH domain containing 1)
- ANKRD17 (ankyrin repeat domain 17)
- ATF2 (activating transcription factor 2)
- ATF7 (activating transcription factor 7)
- BACH2 (BACH transcriptional regulator 2)
- BAHCC1 (BAH domain and coiled-coil containing 1)
- CALCOCO1 (calcium binding and coiled-coil domain 1)
- CARM1 (coactivator associated arginine methyltransferase 1)
- COP1 (COP1 E3 ubiquitin ligase)
- CREB5 (cAMP responsive element binding protein 5)
- CYTH2 (cytohesin 2)
- CYTH3 (cytohesin 3)
- DET1 (DET1 partner of COP1 E3 ubiquitin ligase)
- FBXO11 (F-box protein 11)
- HECTD3 (HECT domain E3 ubiquitin protein ligase 3)
- IRF2BP1 (interferon regulatory factor 2 binding protein 1)
- IRF2BP2 (interferon regulatory factor 2 binding protein 2)
- IRF2BPL (interferon regulatory factor 2 binding protein like)
- JUN (Jun proto-oncogene, AP-1 transcription factor subunit)
- JUNB (JunB proto-oncogene, AP-1 transcription factor subunit)
- JUND (JunD proto-oncogene, AP-1 transcription factor subunit)
- KBTBD7 (kelch repeat and BTB domain containing 7)
- NBEA (neurobeachin)
- RUFY1 (RUN and FYVE domain containing 1)
- SORL1 (sortilin related receptor 1)
- STK40 (serine/threonine kinase 40)
- TRIB1 (tribbles pseudokinase 1)
- TSR3 (TSR3 ribosome maturation factor)
- USF2 (upstream transcription factor 2, c-fos interacting)
- VARS1 (valyl-tRNA synthetase 1)
- YEATS4 (YEATS domain containing 4)
- ZZEF1 (zinc finger ZZ-type and EF-hand domain containing 1)

Gene set: FOSL2
